Organism: Saccharomyces cerevisiae S288C
Source: Saccharomyces Genome Database phenotype annotations

Genes whose perturbation gives this phenotype (1):
- PAD1 (phenylacrylic acid decarboxylase PAD1): overexpression, homozygous diploid PMID:11693915

Phenotype: utilization of carbon source: increased rate (glucose)
Parent terms: is a utilization of carbon source: increased rate
